# PPP2R5A

Organism: Homo sapiens
Source: miEAA, miRTarBase mature

microRNAs (4):
hsa-miR-1-3p, hsa-miR-590-3p, hsa-miR-335-5p, hsa-miR-484
